Transcription factor: BAZ2A (bromodomain adjacent to zinc finger domain 2A)
Species: Homo sapiens
Database: ChEA3 tissue library, osteoblast
Content: genes co-expressed with the factor in samples of this tissue

Co-expressed genes (300):
KMT2B, GGA3, SRRM2, CRAMP1, ACIN1, NISCH, STK36, TAF1C, PBX2, RANBP10, NLGN2, GBA2, NEURL4, FAM229A, MLLT6, FAM193B, GIGYF1, CLK2, SYNGAP1, KHNYN, TEPSIN, YJEFN3, JMJD7-PLA2G4B, GFOD3P, HDAC10,
SH2B1, STX16, LPAR2, OSBPL7, TUBGCP6, USP21, AKAP17A, HP1BP3, RP4-583P15.15, KAT2A, CEL, MINK1, TMEM94, INPPL1, NXF1, SPG7, WDR6, SNRNP70, SUGP2, USP20, CLDN15, CDK5RAP3, ENGASE, TBC1D3L, SEMA4G,
NPR2, MAN2C1, SGSH, PAQR6, TM9SF4, AGER, CORO6, CBLN3, TMEM198B, MST1, GGT7, DMPK, KDM2A, LRRC75B, CRTC1, PHF12, MSL1, ASB16, PCSK4, HDAC7, RBM5, ACAP3, SEC31B, D2HGDH, PLA2G6,
DUSP8P5, LTB4R2, MAU2, PRPF40B, SLC26A11, BICRA, PLXNB1, AHDC1, CLSTN3, LENG8, ZNF276, MROH6, CAPN3, PHKA2, FBRSL1, PLD2, TSC2, VPS39, TMEM259, LCAT, CCDC120, TUBG2, RNF44, PAN2, RAB11FIP3,
ZNF692, CDAN1, RP11-100G15.7, TMEM63A, CROCC, TAFAZZIN, MMP25, SIRT3, KLHL17, VPS9D1, ANAPC2, ADHFE1, AHSA2P, LMBR1L, LTB4R, IKBKB, ZNF767P, ZNF512B, NUMA1, MICALL2, DMWD, SAFB2, AGAP4, CLASRP, TTC31,
SPPL2B, KCNIP2, ZNF862, FHIP2B, AGAP3, RPL32P3, CCNL2, TNK2, TBKBP1, TEN1-CDK3, ABCD4, ZMYM3, RBM6, ATN1, NEK9, RP11-574K11.31, SIN3B, SLC12A4, TJAP1, ZSWIM8, ATXN7L2, STIMATE-MUSTN1, CALCOCO1, PPIL2, KIFC2,
RP5-966M1.6, SGSM2, PLIN4, TRAF1, AP1G2, PLXNB2, AGAP5, ZFP41, NBEAL2, PILRB, LDB1, TNS2, NPEPPS, PRRC2B, ABCC5, CHKB, ASIC3, TYK2, LPIN3, RP11-793H13.10, POGZ, PRICKLE4, RTEL1-TNFRSF6B, STAG3, GRIPAP1,
ANGEL1, MAP3K12, PNISR, C4A, TMEM8B, NEIL1, SMPD3, SAP25, EML3, TTLL3, INPP5E, GPRASP1, FBRS, CREBZF, GNB3, RP11-958N24.1, VAMP1, NSUN5P1, SETD1B, ZFTRAF1, PRRT1, SPIN2A, DDX17, RP11-384K6.6, LZTR1,
FHIP1B, AC234582.1, ZDHHC8, ADCY6, ZNF316, NFRKB, CICP14, GDPD3, ATG16L2, KIAA0319L, CDK10, DDR1, ZER1, MOB3C, CD27, RHBDF1, ZFP36L1, LIME1, MBD1, CRTC2, SMARCD3, SLC12A9, RHBDL1, MC1R, PGS1,
PNPLA7, ERBB2, SSH3, ADAMTS13, ZNF337, SETD1A, LMNTD2, APBB3, IDUA, TMEM25, MBD6, MTMR9LP, RECQL5, RP11-5A19.5, LZTS2, ZC3H7B, CBX7, TRPV1, GSDMB, TNRC18, LRRC14, CREBBP, RBM33, MTA1, SLC26A6,
ANKRD13D, GABBR1, WDR91, OR13C2, RBPMS, FNDC3A, TNFAIP2, KMT2D, GLI4, C20orf204, MAPK8IP3, SRRM1, ZNF251, DGKQ, ADD1, CYBC1, PNPLA2, ANTXR1, CCR7, ZNF783, COL16A1, SRSF5, WDR59, AP000347.2, ACADVL,
TOP3B, PRRT2, ZBTB4, REC8, CNOT12, REPIN1, SFSWAP, TNRC6A, JAK3, DVL3, SGSM3, TBC1D10C, S100A1, DLG4, ANKRD24, EP400P1, SMARCC2, HNRNPH1, POLG2, PLA2G4B, ATG4B, SRCAP, STAT5B, SIX5, EDA2R
